Gene set: GOBP_POSITIVE_REGULATION_OF_RELEASE_OF_SEQUESTERED_CALCIUM_ION_INTO_CYTOSOL
Species: Homo sapiens
Database: MSigDB 2026.2.Hs, GO biological process
Description: positive regulation of release of sequestered calcium ion into cytosol
Exact source: GO:0051281

Members (30):
AKAP6, CASQ1, DRD1, CXCL11, CX3CL1, CAPN3, SRI, NTSR1, CD19, CXCL9, BDKRB1, F2R, GSTO1, TRPC1, CEMIP, NPSR1, CXCL10, PLCG1, F2RL3, CXCR3, SNCA, P2RY6, THY1, APLNR, LACRT,
GPER1, F2, PDPK1, IL13, XCL1
